Organism: Homo sapiens
Source: Probes & Drugs

Targets (7):
- ALDH1A1 (aldehyde dehydrogenase 1 family member A1): biochemical pActivity 4.6
- CRHBP (corticotropin releasing hormone binding protein): biochemical pActivity 4.58
- CRHR2 (corticotropin releasing hormone receptor 2): biochemical pActivity 4.58
- FFP: biochemical pActivity 4.75
- HSD17B10 (hydroxysteroid 17-beta dehydrogenase 10): biochemical pActivity 4.7
- IMPA1 (inositol monophosphatase 1): biochemical pActivity 7.5
- RORC (RAR related orphan receptor C): biochemical pActivity 4.5

Compound: PD230443
